Gene group: Leucyl aminopeptidases (LAP)
Species: Drosophila melanogaster
Database: FlyBase gene groups
Identifier: FBgg0001424
Parent terms: subgroup of Metallopeptidases (MPEPT); subgroup of Peptidase family m17 (M17)

Members (2):
- Dip-B (Dipeptidase B)
- grsm (granny smith)
